Organism: Homo sapiens
Source: Enrichr library Rummagene signatures
Set type: gene sets mined from supplementary tables of open-access papers
Resource: https://rummagene.com/

Labelled down (38):
- ABHD11 (abhydrolase domain containing 11)
- ADNP2 (ADNP homeobox 2)
- AIDA (axin interactor, dorsalization associated)
- AMMECR1L (AMMECR1 like)
- BAIAP2L1 (BAR/IMD domain containing adaptor protein 2 like 1)
- BRD4 (bromodomain containing 4)
- CACNB2 (calcium voltage-gated channel auxiliary subunit beta 2)
- CALHM2 (calcium homeostasis modulator family member 2)
- CAMK1 (calcium/calmodulin dependent protein kinase I)
- CCDC142 (coiled-coil domain containing 142)
- CD109 (CD109 molecule)
- COQ10B (coenzyme Q10B)
- DEDD (death effector domain containing)
- DNAJA1 (DnaJ heat shock protein family (Hsp40) member A1)
- EIF2B4 (eukaryotic translation initiation factor 2B subunit delta)
- EMC7 (ER membrane protein complex subunit 7)
- ERO1A (endoplasmic reticulum oxidoreductase 1 alpha)
- G3BP1 (G3BP stress granule assembly factor 1)
- GABRG3 (gamma-aminobutyric acid type A receptor subunit gamma3)
- GNAI2 (G protein subunit alpha i2)
- GTPBP3 (GTP binding protein 3, mitochondrial)
- HNRNPH1 (heterogeneous nuclear ribonucleoprotein H1)
- KLHDC2 (kelch domain containing 2)
- LMNB2 (lamin B2)
- MIMS2 (mitochondrial inner membrane structural 2)
- NFE2L1 (NFE2 like bZIP transcription factor 1)
- POFUT1 (protein O-fucosyltransferase 1)
- SCCPDH (saccharopine dehydrogenase (putative))
- SDF2L1 (stromal cell derived factor 2 like 1)
- SLC5A10 (solute carrier family 5 member 10)
- SLC7A7 (solute carrier family 7 member 7)
- SNX2 (sorting nexin 2)
- SRSF8 (serine and arginine rich splicing factor 8)
- TEX10 (testis expressed 10)
- TUBA1C (tubulin alpha 1c)
- TUBG1 (tubulin gamma 1)
- UBE2J1 (ubiquitin conjugating enzyme E2 J1)
- WDR82 (WD repeat domain 82)

Gene list: PMC8363879-mmc2.xlsx-Table S7-Table S7 46 Common Down-Regulated Genes
Study: PMC8363879
